# Eosinophil Survival in Asthma

Organism: Homo sapiens
Source: Enrichr library Elsevier Pathway Collection
Set type: genes taking part in a curated pathway
Resource: http://www.transgene.ru/disease-pathways/

Genes (50):
BAD BAX BCL2 BDNF BRAF CCL2 CCR3 CSF2 CSF2RA CSF2RB CXCL8 IKBKG IL13 IL13RA1 IL17RA IL17RB IL25 IL33 IL4 IL4R IL5 IL5RA IL6 ITPR1 JAK1
JAK2 LYN MAP2K1 MAP2K2 MAP3K14 MAPK1 MAPK3 NFKBIA NGFR PIM1 PLCG2 SDCBP SIGLEC8 SOX4 STAT1 STAT3 STAT5A STAT6 SYK TGFB1 TRADD TRAF2 TRAF6 TYK2 VEGFA
